# March7

Organism: Mus musculus
Source: miEAA, NPInter mature

microRNAs (6):
mmu-miR-125a-3p, mmu-miR-125b-2-3p, mmu-miR-346-5p, mmu-miR-351-5p, mmu-miR-670-3p, mmu-miR-743b-3p
